# ATCAY

Organism: Homo sapiens
Source: miEAA, miRTarBase mature

microRNAs (41):
hsa-miR-378a-5p, hsa-miR-7107-5p, hsa-miR-4485-5p, hsa-miR-3934-5p, hsa-miR-4314, hsa-miR-4635, hsa-miR-4763-5p, hsa-miR-619-5p, hsa-miR-7158-3p, hsa-miR-8088, hsa-miR-4421, hsa-miR-203b-3p, hsa-miR-5699-3p, hsa-miR-6821-3p, hsa-miR-1234-3p, hsa-miR-150-5p, hsa-miR-6778-3p, hsa-miR-6849-3p, hsa-miR-548s, hsa-miR-5089-5p, hsa-miR-6790-3p, hsa-miR-3192-5p, hsa-miR-4646-5p, hsa-miR-1224-3p, hsa-miR-3187-3p,
hsa-miR-4454, hsa-miR-588, hsa-miR-764, hsa-miR-6848-3p, hsa-miR-204-3p, hsa-miR-3663-5p, hsa-miR-4680-5p, hsa-miR-4435, hsa-miR-640, hsa-miR-6506-5p, hsa-miR-125a-3p, hsa-miR-3194-5p, hsa-miR-6843-3p, hsa-miR-6747-3p, hsa-miR-4701-5p, hsa-miR-186-3p
